GOBP_NEGATIVE_REGULATION_OF_DENDRITIC_SPINE_DEVELOPMENT
Homo sapiens, MSigDB 2026.2.Hs, GO biological process

negative regulation of dendritic spine development

Exact source: GO:0061000

Members (9):
GRM5, PTPRS, SRGAP2C, NGEF, GRIN3A, EFNA1, DTNBP1, NLGN1, APOE
